# regulation of amyloid fibril formation

Organism: Macaca mulatta
Source: Gene Ontology annotations
Aspect: biological process
Evidence codes: IEA electronic annotation

Any process that modulates the frequency, rate or extent of amyloid fibril formation.

Genes annotated directly (2):
- CHRNA7 (cholinergic receptor nicotinic alpha 7 subunit): involved in, IEA
- APOE (apolipoprotein E): involved in, IEA

Further genes annotated to more specific terms (12):
- APP (amyloid beta precursor protein)
- CLU (clusterin)
- CRYAB (crystallin alpha B)
- LDLR (low density lipoprotein receptor)
- PFDN1 (prefoldin subunit 1)
- PFDN2 (prefoldin subunit 2)
- PFDN4 (prefoldin subunit 4)
- PFDN5 (prefoldin subunit 5)
- PFDN6 (prefoldin subunit 6)
- PSEN1 (presenilin 1)
- TREM2 (triggering receptor expressed on myeloid cells 2)
- USP8 (ubiquitin specific peptidase 8)

Identifier: GO:1905906
Parent terms: is a regulation of protein metabolic process; is a regulation of supramolecular fiber organization
Regulates: regulates amyloid fibril formation
Child terms with annotated genes: negative regulation of amyloid fibril formation (10); positive regulation of amyloid fibril formation (3)
